GO term: negative regulation of renin secretion into blood stream
Species: Gallus gallus
Database: Gene Ontology annotations
Description: Any process that stops, prevents or reduces the frequency, rate or extent of renin secretion into blood stream.
Identifier: GO:1900134
Synonyms: down regulation of renin release into blood stream; down regulation of renin secretion into blood stream; down-regulation of renin release into blood stream; down-regulation of renin secretion into blood stream; downregulation of renin release into blood stream; downregulation of renin secretion into blood stream
Parent terms: is a negative regulation of protein secretion; is a regulation of renin secretion into blood stream
Regulates: negatively regulates renin secretion into blood stream
Aspect: biological process
Evidence codes: IEA electronic annotation

Genes annotated directly (1):
- A0A8V0ZHM1: involved in, IEA
